Gene list: C14orf21
Species: Homo sapiens
Database: Enrichr library BioPlex 2017
Set type: proteins that physically interact with the named protein or belong to its complex
Resource: http://bioplex.hms.harvard.edu/

Genes (14):
BYSL, CD70, EPHA1, EXT2, FBXW11, LRRC4C, PACC1, PDGFRB, PTGER3, RPS14, SIGLECL1, SPINT2, UXS1, VIPR2
